GO term: cyclic nucleotide catabolic process
Species: Gallus gallus
Database: Gene Ontology annotations
Description: The chemical reactions and pathways resulting in the breakdown of a cyclic nucleotide, a nucleotide in which the phosphate group is in diester linkage to two positions on the sugar residue.
Identifier: GO:0009214
Synonyms: cyclic nucleotide breakdown; cyclic nucleotide catabolism; cyclic nucleotide degradation
Parent terms: is a nucleotide catabolic process; is a cyclic nucleotide metabolic process
Child terms with annotated genes: cGMP catabolic process (1)
Aspect: biological process
Evidence codes: IEA electronic annotation

Genes annotated directly (1):
- CNP (2',3'-cyclic nucleotide 3' phosphodiesterase): involved in, IEA

Further genes annotated to more specific terms (1):
PDE9A
